Set: LIN28B
Species: Homo sapiens
Database: Enrichr library huMAP
Set type: proteins that physically interact with the named protein or belong to its complex
Resource: http://proteincomplexes.org/

Genes (52):
- BMS1 (BMS1 ribosome biogenesis factor)
- BRIX1 (biogenesis of ribosomes BRX1)
- C1orf35 (chromosome 1 open reading frame 35)
- CCDC137 (coiled-coil domain containing 137)
- DDX21 (DExD-box helicase 21)
- DDX24 (DEAD-box helicase 24)
- DDX27 (DEAD-box helicase 27)
- DDX31 (DEAD-box helicase 31)
- DHX30 (DExH-box helicase 30)
- DKC1 (dyskerin pseudouridine synthase 1)
- EBNA1BP2 (EBNA1 binding protein 2)
- FTSJ3 (FtsJ RNA 2'-O-methyltransferase 3)
- GNL3 (G protein nucleolar 3)
- GTPBP4 (GTP binding protein 4)
- GZF1 (GDNF inducible zinc finger protein 1)
- IGF2BP3 (insulin like growth factor 2 mRNA binding protein 3)
- IMP3 (IMP U3 small nucleolar ribonucleoprotein 3)
- LARP1 (La ribonucleoprotein 1, translational regulator)
- LARP7 (La ribonucleoprotein 7, transcriptional regulator)
- LLPH (LLP homolog, long-term synaptic facilitation factor)
- LYAR (Ly1 antibody reactive)
- MOV10 (Mov10 RNA helicase)
- MPHOSPH10 (M-phase phosphoprotein 10)
- MRPS26 (mitochondrial ribosomal protein S26)
- MRTO4 (MRT4 homolog, ribosome maturation factor)
- MYBBP1A (MYB binding protein 1a)
- NOP16 (NOP16 nucleolar protein)
- NOP53 (NOP53 ribosome biogenesis factor)
- NSA2 (NSA2 ribosome biogenesis factor)
- NSD2 (nuclear receptor binding SET domain protein 2)
- PABPC4 (poly(A) binding protein cytoplasmic 4)
- RBM28 (RNA binding motif protein 28)
- REXO4 (RNA exonuclease 4)
- RPF2 (ribosome production factor 2 homolog)
- RPL17 (ribosomal protein L17)
- RPL26 (ribosomal protein L26)
- RPL26L1 (ribosomal protein L26 like 1)
- RPS13 (ribosomal protein S13)
- RPS24 (ribosomal protein S24)
- RPS5 (ribosomal protein S5)
- RRP8 (ribosomal RNA processing 8)
- RRP9 (ribosomal RNA processing 9, U3 small nucleolar RNA binding protein)
- RRS1 (regulator of ribosome synthesis 1)
- SF3B2 (splicing factor 3b subunit 2)
- STAU2 (staufen double-stranded RNA binding protein 2)
- SURF6 (surfeit 6)
- TENT4B (terminal nucleotidyltransferase 4B)
- UPF1 (UPF1 RNA helicase and ATPase)
- ZC3HAV1 (zinc finger CCCH-type containing, antiviral 1)
- ZCCHC3 (zinc finger CCHC-type containing 3)
- ZNF574 (zinc finger protein 574)
- ZNF771 (zinc finger protein 771)
